# KAMEBANIN

Organism: Homo sapiens
Source: Harmonizome dataset DGIdb Drug Targets 2026
Set type: drug
Association: protein-drug associations by data aggregation and curation
Measurement: association by data aggregation

Genes (8):
- PAX8 (paired box 8)
- HTT (huntingtin)
- SMAD3 (SMAD family member 3)
- ATXN2 (ataxin 2)
- ATAD5 (ATPase family AAA domain containing 5)
- IDH1 (isocitrate dehydrogenase (NADP(+)) 1)
- GMNN (geminin DNA replication inhibitor)
- NFE2L2 (NFE2 like bZIP transcription factor 2)

Link: https://dgidb.org/results?searchType=drug&searchTerms=KAMEBANIN
